HS675T LARGE INTESTINE
Homo sapiens, Enrichr library Cancer Cell Line Encyclopedia

Set type: genes highly expressed in a cancer cell line relative to other lines
Resource: https://portals.broadinstitute.org/ccle/home

Genes (169):
A2M, ACTG2, ADAMTS19, ADAMTS2, ADAMTS5, ADAMTS9, ALPL, ANGPTL2, ANKRD35, ANO4, ARHGAP20, B3GALT2, BDKRB1, BDKRB2, BDNF-AS, BMP2, C17orf67, C1QTNF2, C1S, CCDC68, CCL11, CCL13, CCL2, CCL7, CCL8,
CD14, CD248, CEMIP, CHRM2, CLDN23, CMKLR1, CNTN4, COL6A1, COL7A1, COLEC10, COX7A1, CPED1, CSF1, CTSK, CXCL14, CYGB, CYTL1, DCN, DDIT4L, DENND2A, EDNRA, EDNRB, EMILIN1, F10, FBLN5,
FGF7, FGF9, FGL2, FIBIN, FILIP1L, FLT1, FOXF1, FRMPD4, FRY, GABRA2, GALNT15, GGT5, GJD3, GLT8D2, GPR68, GSTM5, HGF, HOXA11, HSD17B2, HSPB2, IL24, INMT, IRAG1, ITGA8, KCNE1,
KCNJ6, KCNK12, KISS1, KRTAP1-5, LAMA2, LMOD1, LOC100287216, LOC100505518, LOC100506175, LOC100506542, LOC283104, LOC283143, LOC400550, LOC643783, LOC645722, LOC728730, LPAR3, LRRC2, LRRK2, LRRN4CL, MASP1, MMP19, MMP3, MOSPD2, MRGPRF,
MUSK, MXRA8, MYOCD, NAALADL1, NBPF3, NCKAP5, NEGR1, NFE2L2, NKAPL, NKX2-3, NPR2, NPY, NSG1, PAMR1, PARD3B, PCDH18, PDCD1LG2, PDE5A, PDGFRA, PDPN, PF4V1, PGM5-AS1, PITX1, PLEKHH2, PLPP7,
PODN, PRKG1, PSG4, PSG5, PSG9, RARRES2, RASL11A, RCAN2, RECK, REEP2, RIPOR3, SCARF2, SCN3A, SGCD, SGIP1, SHC4, SLC14A1, SLC39A13, SLC4A4, SPATA18, SPON2, SVEP1, SYPL2, SYT15, TBX2,
TCF21, TEK, THY1, TMEM119, TMEM130, TMEM176A, TMEM176B, TMTC1, TNFRSF11B, TRPA1, TRPC3, TSHB, TSPAN2, USP46, VCAM1, VSTM4, WFDC1, WNT2B, WNT5B
